# KIAA1755

Organism: Homo sapiens
Source: miEAA, miRTarBase mature

microRNAs (9):
hsa-miR-6830-3p hsa-miR-766-3p hsa-miR-3942-3p hsa-miR-3919 hsa-miR-4756-3p hsa-miR-626 hsa-miR-6876-3p hsa-miR-511-5p hsa-miR-3925-3p
